mandibular condyle articular cartilage development
Mus musculus, Gene Ontology annotations

The process whose specific outcome is the progression of mandibular joint condyle articular cartilage over time, from its formation to the mature structure.

Identifier: GO:0061978
Parent terms: is a temporomandibular joint articular cartilage development
Aspect: biological process
Evidence codes: IMP mutant phenotype

Genes annotated directly (1):
- Dspp (dentin sialophosphoprotein): acts upstream of or within, IMP PMID:23900597
